# Regulation of nuclear beta catenin signaling and target gene transcription

Organism: Mus musculus
Source: NCI-Nature Pathway Interaction Database, Enrichment Map gene sets
Note: members projected from human orthologs

Genes (77):
Ccn1 Ep300 Hbp1 Fgf4 Pitx2 Ccnd2 Mmp9 Tle4 Hdac1 Zcchc12 Hdac2 Neurog1 Ywhah Cdx4 Cdx1 Sall4 Tert Cdh1 Igf2bp1 Krt1 Tle5 Ywhab Myog Ctnnbip1 Klf4
Kcnip4 Cacna1g Snai2 Axin2 Dvl3 Dkk4 Ctbp1 Tle1 mt-Co2 Lef1 Tbl1x Tle2 Med12 Id2 Ar Tnik Cul1 Dkk1 Camk4 Btrc Cdkn2a Ywhag Myc Cby1 Mmp2
Ruvbl2 Tcf4 Trrap Apc Smarca4 Sfn Sp5 Chd8 Ywhaz Bcl9 T Ywhae Ccnd1 Incenp Skp1 Ncoa2 Mdfic Jun Vcan Ctnnb1 Tbl1xr1 Tcf7 Mitf Tcf7l2 Myf5
Adcy7 Tcf7l1
